# syndromic microphthalmia 2

Organism: Homo sapiens
Source: Alliance of Genome Resources disease annotations
Evidence codes: IAGP association of genotype and phenotype; IEA electronic annotation

A syndromic microphthalmia characterized by ocular defects including microphthalmia, microcornea, and congentital cataract; facial dysmorphism including septate nasal cartilage with high nasal bridge; congenital heart defects, most commonly a septal defect; and dental anomalies, most commonly persistent primary teeth and radiculomegaly that has material basis in mutation in the BCL6 corepressor gene on chromosome Xp11.

Associated genes (1):
- BCOR (BCL6 corepressor): implicated via orthology, IEA based on Bcor (Mmu) | implicated, IAGP; IAGP PMID:15004558

Identifier: DOID:0111809
Synonyms: ANOP2; cataract-microphthalmia-radiculomegaly-cardiac septal defect syndrome; cataracts, microphthalmia, radiculomegaly and septal heart defects; MAA2; Marashi Gorlin syndrome; MCOPS2
Parent terms: is a X-linked dominant disease; is a syndromic microphthalmia; is a heart septal defect; is a cataract
